delayed sagittal suture closure
Mus musculus, Mouse Genome Informatics, Mammalian Phenotype annotations of single-gene genotypes

late onset of fusion of the sagittal suture of the skull

Identifier: MP:0030371
Synonyms: delayed fusion of sagittal sutures; late-closing sagittal sutures
Parent terms: is a delayed cranial suture closure

Genes whose perturbation gives this phenotype (1):
- Runx2 (runt related transcription factor 2): Runx2<tm1Hkiy>/Runx2<tm1Hkiy> PMID:25244033
